# ZNF737 (zinc finger protein 737)

Organism: Homo sapiens
Source: ChEA3, GTEx co-expression library
Content: the 300 genes whose expression follows the factor's most closely across GTEx samples

Co-expressed genes (300):
ZNF626, ZNF90, ZNF486, ZNF66, GGA2, DCAF17, SLC12A8, PHF6, ZNF253, IFT25, ZNF804B, FSCN2, TMED4, SNX5, PATZ1, IYD, RGL3, PRTG, ZNF625, FOXE1, SLC5A8, WDR6, PAX8, USP51, SLC26A7,
UNC119B, GOLGA8B, ZNF182, ITFG2, MSANTD2, SLC26A4, RCBTB1, TG, TMEM243, HOOK3, ZFP62, TSHR, EPOR, TTC17, FUBP1, CLN5, RFC1, MROH1, ZSCAN23, GHDC, CRYGN, RBMX, ZNF33B, KLHL14, INPP5J,
ZNF225, MLLT3, ZNF114, WDSUB1, PIK3CD-AS2, USP48, ZNF862, GOLGA8M, ZNF594, TMEM184C, NKX2-1, MIR3907, UST, PROX2, NKAPP1, ANKRD49, FOCAD, NONO, LIPG, PAPOLG, ZNF585B, LINC02021, ZNF714, VESTAR, ZC3H7B,
TBCK, KCNJ16, SACM1L, GLCCI1, ZNF776, PABPC1L, ZNF37A, ZNF45, ZNF320, ZNF493, TMEM245, EPM2AIP1, ZNF334, RPL32P3, ATM, LINC00106, NEK8, LNCNEF, HEMK1, LINC01571, POLI, ANKRA2, HHEX, GOLGA8A, MED23,
ZNF93, NKX2-1-AS1, ZKSCAN7, SEC24B-AS1, RMST, TSPAN31, ZNF718, IVD, ZFAND1, WDR5B, FGFRL1, CHD6, ZNF551, TMEM147-AS1, ZNF148, ZNF14, LCN12, TRIM52, UGDH-AS1, TIA1, ATP8A1, PLEKHH1, DCTD, CANX, ZNF397,
ZNF782, TMEM267, MTERF4, ZNF417, RPL5, ETAA1, ZNF606, ZNF257, ZNF665, ZNF785, CPQ, SETDB2, PKHD1L1, PARP11, TASOR, PDE8B, ZNF268, SMARCC2, ZC3HAV1L, LY6S-AS1, SNX1, DNAAF4, HCG25, SRSF6, MESD,
ZNF75D, ZNF780B, TPO, PRSS16, LINC01237, GATAD1, ZSCAN12, ZNF28, USP49, ZNF765, KLF3-AS1, PBX4, RBM19, N4BP2, FNDC3A, RNPC3, LINC00908, SALL4, RNF170, KRIT1, AP1S3, ZNF780A, WDR11, LINC01508, SEC63,
ERLIN2, ZFP14, DM1-AS, EIF2S3, GVQW3, WDR72, ZNF43, TBL1XR1, TRIM68, GMPR2, ZSWIM5, E2F5, PIGO, FAM111A-DT, ZNF529-AS1, ZBED2, COL23A1, ZNF254, CYB5R5, IRAK1BP1, MCFD2, LARP1, FRAS1, GRK1, TRMT10B,
SLC25A6, ZNF816, EIF3L, LINC02036, CAAP1, MAT2B, NPNT, PCED1A, ARMCX2, CLK2, MLEC, ZNF214, HIRA, TPCN1, MLH3, TTC14, HSP90B1, ZNF226, ICE2, SNTB1, TXNL1, TBC1D8B, DROSHA, RAP1GAP, ZNF140,
IFT140, IPCEF1, ZNF605, RBM39, ZNF224, ZNF506, SDC2, KLHL9, C16orf89, RAD51-AS1, ZNF497, RUSF1, LINC00896, PLA2G6, SPIN3, CTPS2, NFAT5, RAG1, MPPED2, TMEM50B, LINC02449, PAN2, CGGBP1, LINC01569, OBSL1,
HP1BP3, CUL7, SLC25A29, ZNF740, LINC01806, ZNF618, WDR73, DENND4A, ITSN2, ZNF701, ZNF790-AS1, PPIL2, C10orf95-AS1, ENTREP1, MAP3K5, ZNF468, PLA2R1, OFD1, UXT-AS1, TLE6, DNAJC3-DT, ZNF286A, CALR, ARFGEF2, TPMT,
BMP8A, TTC8, GLIS3, NHLRC3, BMF, LPGAT1, FFAR1, SLC33A1, ZNF391, JADE2, LETMD1, GALNT10, ZNF616, CREB3L2, CLUL1, TRIM5, LINC01238, ING5, SLC35E2B, ZNF808, KCNQ1, RBM12B, BIRC6, PDIA3, CREBZF
